Organism: Rattus norvegicus
Source: miRDB v6.0
Method: targets predicted by MirTarget, scored from 50 to 100; a score above 80 is most likely real

Predicted targets, score 80 to 90 (42):
- Cnot6l (CCR4-NOT transcription complex, subunit 6-like)
- Col5a2 (collagen type V alpha 2 chain)
- Usp24 (ubiquitin specific peptidase 24)
- Panx3 (pannexin 3)
- Cyren (cell cycle regulator of NHEJ)
- Cnot9 (CCR4-NOT transcription complex subunit 9)
- Dgcr8 (DGCR8 microprocessor complex subunit)
- Cyb5r4 (cytochrome b5 reductase 4)
- Spns2 (SPNS lysolipid transporter 2, sphingosine-1-phosphate)
- Ccnj (cyclin J)
- Lmbrd1 (LMBR1 domain containing 1)
- Macroh2a1 (macroH2A.1 histone)
- Pak5 (p21 (RAC1) activated kinase 5)
- H2az1 (H2A.Z variant histone 1)
- Eml4 (EMAP like 4)
- Slc30a4 (solute carrier family 30 member 4)
- Sinhcaf (SIN3-HDAC complex associated factor)
- Colq (collagen like tail subunit of asymmetric acetylcholinesterase)
- Abhd13 (abhydrolase domain containing 13)
- Foxp2 (forkhead box P2)
- Mapk6 (mitogen-activated protein kinase 6)
- Cpg1 (candidate plasticity gene 1)
- Gpr52 (G protein-coupled receptor 52)
- Tipin (timeless interacting protein)
- Setdb1 (SET domain bifurcated histone lysine methyltransferase 1)
- Omg (oligodendrocyte-myelin glycoprotein)
- Aldh9a1 (aldehyde dehydrogenase 9 family, member A1)
- Mapk1 (mitogen activated protein kinase 1)
- Ralyl (RALY RNA binding protein-like)
- Gen1 (GEN1 structure-specific endonuclease)
- Helz2 (helicase with zinc finger 2)
- Dpm1 (dolichyl-phosphate mannosyltransferase subunit 1, catalytic)
- Sdc2 (syndecan 2)
- Zfp703 (zinc finger protein 703)
- Sec11a (SEC11 homolog A, signal peptidase complex subunit)
- Hoxd3 (homeo box D3)
- Cert1 (ceramide transporter 1)
- Gpr158 (G protein-coupled receptor 158)
- Nova1 (NOVA alternative splicing regulator 1)
- Rab5c (RAB5C, member RAS oncogene family)
- Spint2 (serine peptidase inhibitor, Kunitz type, 2)
- Eif4g2 (eukaryotic translation initiation factor 4, gamma 2)

Predicted targets, score 90 to 100 (27):
Arglu1, Cat, Ctse, Ddx1, Elavl4, Eya4, Fbxl3, Hint3, Hnrnpc, Meis3, Myef2, Ncbp2, Noct, Pgap1, Rcn2, Reep1, Rsbn1, Slc12a2, Snrk, Sos2, Sox5, Stc1, Tfpi, Ube2v1, Ube2v2,
Ugt2b37, Vav3

Transcript models since retired from RefSeq, score 80 or more (1):
- NM_001271241

microRNA: rno-miR-499-5p
